Organism: Homo sapiens
Source: miEAA, GO Annotations indirect mature

microRNAs (3):
hsa-miR-17-5p, hsa-miR-211-5p, hsa-miR-218-5p

microRNA set: smooth muscle contraction involved in micturition (GO:0060083)
